# Terf2ip (telomeric repeat binding factor 2, interacting protein) (part 1 of 2)

Organism: Mus musculus
Source: TFLink, small- and large-scale evidence

Targets (6081):
1600014C23Rik, 1700001O22Rik, 1700010I14Rik, 1700056E22Rik, 1700064H15Rik, 1810024B03Rik, 1810062G17Rik, 2010109A12Rik, 2010315B03Rik, 2210016L21Rik, 2310033P09Rik, 2310061I04Rik, 2410002F23Rik, 2410137M14Rik, 2810408A11Rik, 3110001I22Rik, 4921517D22Rik, 4930558K02Rik, 4933402D24Rik, 4933406P04Rik, 4933424G06Rik, 4933427D14Rik, 4933428G20Rik, 4933430I17Rik, 5930422O12Rik,
6430548M08Rik, 6430550D23Rik, 6820408C15Rik, 7530416G11Rik, 9130008F23Rik, 9330182O14Rik, AA474408, Aaas, Aacs, Aadacl2fm2, Aadacl4fm4, Aagab, Aak1, Aamdc, Aamp, Aanat, Aars2, Aarsd1, Aasdh, Abca12, Abca17, Abca3, Abca4, Abca5, Abcb10,
Abcb1a, Abcb1b, Abcb8, Abcc1, Abcc10, Abcc5, Abcd1, Abcd3, Abcf2, Abcg3, Abhd10, Abhd4, Abhd5, Abhd6, Abi1, Abitram, Abl1, Abl2, Ablim1, Ablim3, Abr, Abtb1, Abtb3, Acaa1a, Acaa2,
Acaca, Acacb, Acad10, Acad11, Acad12, Acad8, Acadm, Acads, Acap3, Acat2, Acbd5, Acbd6, Ace, Acer1, Ache, Acin1, Acly, Aco1, Aco2, Acot10, Acot13, Acot7, Acot8, Acot9, Acox1,
Acp1, Acp2, Acp6, Acss2, Actb, Actg1, Actl6a, Actr10, Actr1a, Actr1b, Actr3b, Actr5, Acvr1b, Acvr2a, Acvrl1, Adam11, Adam17, Adam19, Adamts1, Adamts10, Adamts12, Adamts16, Adamts6, Adamts7, Adamtsl3,
Adamtsl4, Adamtsl5, Adap1, Adarb1, Adat1, Adck2, Adcy7, Adcy9, Add1, Adgra3, Adgrg1, Adgrg7, Adgrl2, Adgrl3, Adgrv1, Adh5, Adipor2, Adk, Adnp, Adnp2, Ado, Adprs, Adra1d, Adrb3, Adrm1,
Adsl, Adss2, Adtrp, Aebp1, Aen, Aff1, Aff4, Afg2a, Afg3l1, Afmid, Agap1, Agap3, Agbl3, Agbl5, Ager, Agfg2, Aggf1, Ago3, Agtpbp1, Ahcyl1, Ahcyl2, Ahdc1, Ahi1, Ahnak, Ahnak2,
Ahrr, Ahsa1, Aicda, Aida, Aif1, Aifm3, Aimp1, Aire, Airim, Ajuba, Ak1, AK157302, Ak2, Ak9, Akain1, Akap1, Akap10, Akap17b, Akap7, Akap8, Akap9, Akirin1, Akr1a1, Akr1b1, Akr1b8,
Akr1c21, Akr7a5, Akt1s1, Aktip, Alas1, Aldh16a1, Aldh18a1, Aldh3a1, Aldh4a1, Aldh6a1, Aldh7a1, Aldoa, Alg10, Alg12, Alg3, Alg5, Alg6, Alkbh3, Alkbh4, Alkbh5, Alox12e, Aloxe3, Alpk1, Alyref2, Ambra1,
Amfr, Amigo2, Amigo3, Ammecr1, Amn, Amn1, Amot, Amotl1, Amotl2, Ampd2, Amt, Amz1, Anapc1, Anapc13, Anapc4, Anapc5, Anapc7, Ang, Angpt2, Angptl1, Angptl4, Ank1, Ank2, Ank3, Ankef1,
Ankhd1, Ankib1, Ankle2, Ankmy2, Ankra2, Ankrd10, Ankrd13a, Ankrd13c, Ankrd16, Ankrd17, Ankrd23, Ankrd24, Ankrd28, Ankrd37, Ankrd39, Ankrd40, Ankrd42, Ankrd48, Ankrd54, Ankrd9, Anks1, Anks3, Anln, Ano10, Anp32a,
Anp32b, Anp32e, Antkmt, Antxr2, Anxa1, Anxa5, Anxa6, Aoc1l1, Aopep, Aox3, Ap1ar, Ap1b1, Ap1g1, Ap1g2, Ap1m1, Ap1s1, Ap1s2, Ap2b1, Ap2s1, Ap3b1, Ap3m1, Ap3s1, Ap4b1, Ap4e1, Ap4m1,
Ap5s1, Ap5z1, Apaf1, Apbb2, Apbb3, Apeh, Aph1a, Aph1c, Api5, Apip, Aplf, Apoa1, Apobec1, Apobec3, Apoh, Apol7a, Apoo, Apool, Appbp2, Appl2, Aprt, Aptx, Arap1, Arf1, Arf2,
Arf3, Arfgap2, Arfgap3, Arfrp1, Arhgap1, Arhgap10, Arhgap11a, Arhgap18, Arhgap19, Arhgap21, Arhgap22, Arhgap23, Arhgap26, Arhgap28, Arhgap29, Arhgap4, Arhgap6, Arhgef10, Arhgef11, Arhgef12, Arhgef16, Arhgef18, Arhgef19, Arhgef2, Arhgef39,
Arhgef6, Arhgef7, Arid1a, Arid1b, Arid2, Arid3a, Arid3c, Arid5a, Arid5b, Ark2c, Arl10, Arl2, Arl4c, Arl6, Arl6ip6, Arl8b, Armc1, Armc10, Armc12, Armc2, Armc3, Armc9, Armcx1, Armcx5, Arnt,
Arpc1a, Arpc1b, Arpc2, Arpc3, Arpc4, Arpc5l, Arpin, Arpp19, Arrb1, Arrb2, Arrdc3, Arsb, Arsi, Arsk, Art5, Asah1, Asap1, Asb13, Asb15, Asb16, Asb6, Asb7, Asb8, Ascc2, Asf1a,
Asf1b, Asgr1, Ash1l, Ash2l, Asic3, Asl, Aspa, Aspm, Aspscr1, Aste1, Astl, Asxl1, Asxl2, Atad1, Atad2, Atad3a, Atad5, Atat1, Ate1, Atf2, Atf5, Atf6, Atf6b, Atf7, Atf7ip,
Atg10, Atg101, Atg12, Atg14, Atg16l1, Atg3, Atg4a-ps, Atg4b, Atg9b, Atl3, Atn1, Atoh1, Atosa, Atosb, Atox1, Atp11a, Atp11b, Atp11c, Atp13a2, Atp1a1, Atp2a3, Atp2b1, Atp2b4, Atp2c1, Atp5f1d,
Atp5f1e, Atp5if1, Atp5mc2, Atp5mc3, Atp5me, Atp5mf, Atp5mg, Atp5mj, Atp5pb, Atp5pd, Atp5pf, Atp5po, Atp6ap1, Atp6v0b, Atp6v0d1, Atp6v1a, Atp6v1d, Atp6v1f, Atp6v1g2, Atp8b2, Atp8b5, Atp9a, Atpsckmt, Atr, Atraid,
Atrn, Atrnl1, Atxn1, Atxn10, Atxn1l, Atxn2, Atxn7l2, Atxn7l3, Aurka, Aurkaip1, Aurkb, Aven, Avil, AW146154, Axdnd1, Axin1, Axin2, Axl, AY074887, Azi2, Azin1, B230217C12Rik, B3galnt1, B3galnt2, B3galt1,
B3galt4, B3galt6, B3glct, B3gnt8, B3gnt9, B430305J03Rik, B4galt7, B9d2, Babam1, Bace1, Bad, Bag1, Bag3, Bag4, Bag6, Bahcc1, Baiap2l1, Bak1, Banf1, Banp, Bap1, Barhl1, Baz1b, Bbc3, Bbs10,
Bbs12, Bbx, BC024978, BC025920, BC029722, BC049762, Bcap31, Bcar1, Bcar3, Bcas2, Bcdin3d, Bckdha, Bckdhb, Bcl10, Bcl2l1, Bcl2l12, Bcl2l13, Bcl2l2, Bcl6b, Bcl7a, Bcl7c, Bcl9, Bclaf1, Bcr, Becn1,
Bend4, Best1, Bet1, Bfar, Bfsp2, Bgn, Bhlhb9, Bhlhe22, Bhlhe41, Bicd2, Bik, Bin1, Birc2, Birc3, Birc5, Birc6, Bivm, Blcap, Blm, Blmh, Bloc1s1, Bloc1s2, Bloc1s3, Bloc1s4, Bloc1s5,
Bloc1s6, Bltp1, Bltp3a, Blzf1, Bmal2, Bmf, Bmi1, Bmp2k, Bmp6, Bmpr1a, Bmpr1b, Bms1, Bnc2, Bnip1, Bok, Bola1, Bop1, Borcs5, Borcs6, Borcs7, Borcs8, Bpnt2, Bptf, Braf, Brap,
Brca1, Brd2, Brd3, Bricd5, Brix1, Brk1, Brme1, Brox, Brpf1, Brpf3, Bscl2, Bsg, Bst1, Btbd16, Btbd18, Btbd19, Btbd8, Btc, Btf3, Btf3l4, Btg2, Btn1a1, Btnl9, Btrc, Bub1b,
Bud23, Bud31, C1qbp, C1qtnf2, C1rl, C1s1, C2, C2cd2l, C2cd5, C3, C730034F03Rik, C8g, Ca1, Ca12, Ca7, Cab39, Cacfd1, Cacna1f, Cacna1g, Cacna2d1, Cacnb1, Cacnb3, Cacnb4, Cactin, Cad,
Cadm1, Cadm2, Cadm3, Cadps2, Cage1, Calb1, Calcoco1, Cald1, Calm1, Calm2, Calm3, Calml4, Calr, Calr3, Calu, Camk1, Camk2b, Camk2d, Camk2n2, Camkk2, Camkmt, Caml, Camsap2, Camta1, Camta2,
Cand1, Cand2, Cant1, Cap1, Capn1, Capn10, Capn11, Capn15, Capn2, Capns1, Caprin1, Caprin2, Capza1, Capzb, Card10, Carf, Carm1, Casp1, Casp2, Castor1, Castor2, Catip, Catspere2, Cavin2, Cavin4,
Cbarp, Cbfa2t2, Cbfb, Cbl, Cblb, Cbr2, Cbr4, Cbs, Cbx4, Cbx6, Cbx8, Cby1, Cc2d1a, Cc2d2a, Ccar1, Ccdc102a, Ccdc107, Ccdc122, Ccdc125, Ccdc126, Ccdc127, Ccdc136, Ccdc146, Ccdc157, Ccdc158,
Ccdc163, Ccdc167, Ccdc174, Ccdc18, Ccdc186, Ccdc191, Ccdc25, Ccdc34, Ccdc40, Ccdc47, Ccdc51, Ccdc57, Ccdc59, Ccdc62, Ccdc63, Ccdc71, Ccdc71l, Ccdc73, Ccdc77, Ccdc80, Ccdc85b, Ccdc86, Ccdc88a, Ccdc91, Ccdc93,
Ccdc97, Ccdc9b, Cchcr1, Ccl2, Ccl25, Ccl7, Ccm2, Ccn4, Ccn5, Ccna2, Ccnb1, Ccnc, Ccnd3, Ccne1, Ccnf, Ccng2, Ccnh, Ccni, Ccnj, Ccnk, Ccnl1, Ccnl2, Ccno, Ccnq, Ccnt2,
Ccny, Ccpg1, Ccsap, Ccser1, Cct3, Cct5, Cct6b, Cct7, Cct8, Cct8l1, Ccz1, Cd151, Cd164, Cd164l2, Cd22, Cd248, Cd274, Cd276, Cd2bp2, Cd300lb, Cd302, Cd320, Cd46, Cd47, Cd6,
Cd63, Cd68, Cda, Cdadc1, Cdan1, Cdc123, Cdc14a, Cdc14b, Cdc23, Cdc25a, Cdc26, Cdc27, Cdc34, Cdc37, Cdc40, Cdc42bpa, Cdc42bpg, Cdc42ep1, Cdc42ep4, Cdc42se1, Cdc42se2, Cdc6, Cdc7, Cdc73, Cdca3,
Cdca5, Cdca7, Cdca8, Cdh1, Cdh17, Cdh23, Cdh24, Cdhr4, Cdin1, Cdipt, Cdiptos, Cdk10, Cdk12, Cdk14, Cdk16, Cdk18, Cdk19, Cdk2ap1, Cdk4, Cdk5r1, Cdk5rap1, Cdk5rap3, Cdk9, Cdkl2, Cdkl4,
Cdkn2d, Cdnf, Cdon, Cdr2, Cds2, Cdyl, Ceacam15, Cebpa, Cebpz, Cebpzos, Cela1, Cela2a, Celf1, Celf5, Celsr1, Celsr3, Cemip, Cemip2, Cenatac, Cenpk, Cenpl, Cenps, Cenpu, Cep104, Cep120,
Cep131, Cep152, Cep164, Cep170b, Cep20, Cep250, Cep290, Cep41, Cep57, Cep63, Cep68, Cep70, Cep85, Cep95, Cep97, Cerk, Cerkl, Cers2, Cers4, Cers5, Cetn4, Cfap157, Cfap20, Cfap206, Cfap210,
Cfap251, Cfap298, Cfap299, Cfap410, Cfap45, Cfap52, Cfap54, Cfap57, Cfap69, Cfap70, Cfap77, Cfap97, Cfap97d1, Cfdp1, Cfh, Cfi, Cflar, Cgn, Ch25h, Chac2, Chadl, Champ1, Chchd4, Chchd6, Chd1,
Chd2, Chd3, Chd6, Chd7, Chd9, Chek1, Chic1, Chic2, Chka, Chkb, Chmp1a, Chmp3, Chmp5, Chn1, Chordc1, Chpf2, Chpt1, Chrna1, Chrna10, Chrna5, Chrne, Chst15, Chst3, Chst5, Chsy1,
Chtf18, Chtf8, Ciao1, Ciao2b, Ciao3, Ciapin1, Cib1, Cic, Cidec, Cilk1, Cimip2c, Cinp, Cip2a, Cirbp, Cish, Cit, Cited2, Ciz1, Ckap2, Ckap2l, Ckap5, Cklf, Cks2, Clasp1, Clcf1,
Clcn2, Clcn3, Clcn6, Clcn7, Cldn1, Cldn10, Cldn2, Cldn6, Cldn7, Clec12a, Clec16a, Clec2d, Clec4a3, Clint1, Clip1, Clk2, Clk4, Clp1, Clpp, Clptm1, Clptm1l, Clspn, Cltc, Clu, Cmah,
Cmklr2, Cmss1, Cmtm6, Cmtm8, Cmtr1, Cnbp, Cndp2, Cnep1r1, Cnih1, Cnih4, Cnksr3, Cnn3, Cnnm2, Cnnm3, Cnot1, Cnot10, Cnot12, Cnot3, Cnot4, Cnot7, Cnppd1, Cnpy3, Cnpy4, Cnst, Cntd1,
Cntf, Cntnap5b, Cntrl, Coa3, Coa4, Coa5, Coa8, Coasy, Cobl, Cog4, Cog6, Coil, Col10a1, Col11a1, Col15a1, Col16a1, Col18a1, Col1a1, Col23a1, Col2a1, Col3a1, Col4a1, Col4a2, Col6a1, Col6a2,
Col9a3, Commd1, Commd1b, Commd2, Commd4, Commd6, Commd8, Commd9, Comt, Cop1, Cope, Copg1, Coprs, Cops2, Cops4, Cops7a, Cops7b, Cops8, Copz1, Coq10b, Coq4, Coq7, Coro1a, Coro1b, Coro1c,
Coro2a, Coro7, Cox10, Cox11, Cox15, Cox16, Cox17, Cox18, Cox20, Cox4i1, Cox6a1, Cox6c, Cox7a2, Cox7a2l, Cox7b, Cox7b2, Cox7c, Cp, Cpap, Cpd, Cpeb2, Cpeb3, Cplane2, Cpne1, Cpne2,
Cpne5, Cpsf1, Cpsf2, Cpsf3, Cpsf4, Cpsf6, Cpt1b, Cr1l, Crabp2, Crat, Crcp, Creb3l2, Crebl2, Crebzf, Creld1, Crem, Crim1, Crispld2, Crocc, Crot, Crtc1, Crtc2, Crybg1, Cryl1, Cryz,
Cryzl1, Cryzl2, Cs, Csde1, Csf1, Csf1r, Csf3, Csk, Csnk1d, Csnk1e, Csnk1g2, Csnk2a1, Csnk2b, Cspg4b, Cspp1, Csrnp3, Cstb, Cstf2, Cstf2t, Cstl1, Ctbp2, Ctbs, Ctcf, Ctdnep1, Ctdp1,
Ctdsp1, Ctdspl2, Cthrc1, Ctif, Ctla2b, Ctnna3, Ctnnb1, Ctnnbl1, Ctnnd1, Ctnnd2, Ctps1, Ctsb, Ctsc, Ctso, Ctsz, Ctxn2, Cubn, Cuedc1, Cuedc2, Cul4a, Cul5, Cul7, Cuta, Cutc, Cwc25,
Cwc27, Cxcl10, Cxcl16, Cyb561a3, Cyb561d1, Cyb5d1, Cyb5r1, Cyb5r3, Cyb5rl, Cybc1, Cycs, Cyld, Cyp11a1, Cyp1b1, Cyp20a1, Cyp2c65, Cyp2d22, Cyp2u1, Cyp46a1, Cyp4f14, Cyp4f17, Cyp7b1, Cyren, Cyrib, Cyth1,
Cyth2, Cyth3, Czib, D2hgdh, D930020B18Rik, D930048N14Rik, Dab2, Dab2ip, Dact3, Dad1, Dagla, Dand5, Dap3, Dapk2, Dapk3, Dapp1, Daxx, Dazap1, Dbf4, Dbp, Dcaf1, Dcaf13, Dcaf7, Dcaf8, Dcbld2,
Dcdc2a, Dcdc2b, Dclre1b, Dcp1a, Dcph1, Dcps, Dctn1, Dctn5, Dctn6, Dcun1d1, Dcun1d4, Dcun1d5, Ddah1, Ddah2, Ddb1, Ddb2, Ddc, Ddias, Ddit3, Ddost, Ddr1, Ddt, Ddx1, Ddx18, Ddx19a,
Ddx19b, Ddx20, Ddx23, Ddx25, Ddx28, Ddx39b, Ddx41, Ddx42, Ddx46, Ddx47, Ddx49, Ddx50, Ddx51, Ddx52, Ddx54, Ddx55, Ddx56, Ddx59, Deaf1, Decr2, Defb21, Dele1, Dennd10, Dennd11, Dennd1a,
Dennd1b, Dennd2b, Dennd2d, Dennd3, Dennd5a, Dennd6b, Denr, Depdc1a, Depdc1b, Depdc5, Derpc, Det1, Dexi, Dffa, Dffb, Dgat1, Dgcr8, Dgkd, Dguok, Dhcr7, Dhdds, Dhodh, Dhrs11, Dhrs13, Dhrs3,
Dhrs4, Dhrs7, Dhrs7b, Dhx29, Dhx30, Dhx33, Dhx34, Dhx35, Dhx36, Dhx37, Dhx38, Dhx58, Dhx8, Diablo, Dido1, Dimt1, Dip2b, Dipk1a, Dipk1b, Dis3l, Disp1, Disp2, Dixdc1, Dkc1, Dkk1,
Dlec1, Dlg1, Dlg4, Dlgap4, Dlgap5, Dll3, Dlst, Dlx1, Dlx6, Dmac2, Dmap1, Dmbt1, Dmpk, Dmxl1, Dnaaf19, Dnaaf2, Dnah1, Dnah11, Dnah17, Dnah7a, Dnai1, Dnai2, Dnaja2, Dnajb12, Dnajb3,
Dnajb4, Dnajb9, Dnajc10, Dnajc11, Dnajc12, Dnajc13, Dnajc15, Dnajc16, Dnajc17, Dnajc18, Dnajc2, Dnajc21, Dnajc24, Dnajc27, Dnajc28, Dnajc4, Dnajc8, Dnajc9, Dnal4, Dnase2a, Dnm1, Dnm2, Dnmt1, Dnmt3b, Dnmt3l,
Dnph1, Dnttip2, Dock1, Dock4, Dock6, Dock7, Dohh, Dok1, Dok4, Dolpp1, Donson, Dot1l, Dpagt1, Dpcd, Dpf1, Dpf2, Dph3, Dph5, Dph6, Dph7, Dpm2, Dpm3, Dpp4, Dpp7, Dpp8,
Dpy19l1, Dpy19l3, Dpy19l4, Dpy30, Dpyd, Dpysl3, Dr1, Drap1, Drc12, Drc3, Drc4, Drg1, Drg2, Dsn1, Dst, Dstyk, Dtnb, Dtwd2, Dtx2, Dtx3, Dtx3l, Dtx4, Dus1l, Dus2, Dus3l,
Dusp10, Dusp11, Dusp13, Dusp14, Dusp15, Dusp16, Dusp22, Dusp23, Dusp3, Dusp4, Dusp6, Dusp7, Dut, Dvl1, Dvl2, Dync1i2, Dync1li1, Dync2h1, Dync2i1, Dync2li1, Dynll1, Dynll2, Dynlrb1, Dynlt1, Dynlt3,
Dyrk1a, Dyrk1b, Dyrk3, Dysf, Dytn, Dzank1, Dzip1l, Dzip3, E130208F15Rik, E2f1, E2f3, Eaf2, Ebf1, Ebna1bp2, Ebpl, Ecd, Ece2, Echdc2, Echdc3, Echs1, Eci3, Ecm1, Ecpas, Ecscr, Ect2,
Edc4, Edem3, Edf1, Edrf1, Eef1a1, Eef1akmt3, Eef1akmt4, Eef1b2, Eef1g, Eeig1, Efcab12, Efcab7, Efcab9, Efcc1, Efhd1, Efhd2, Efna1, Efnb2, Efr3a, Eftud2, Egf, Egfl8, Egfr, Egr2, Ehbp1,
Ehbp1l1, Ehd1, Ehd3, Ehmt2, Eid2b, Eif1ad, Eif2ak2, Eif2ak3, Eif2ak4, Eif2b1, Eif2b3, Eif2b4, Eif2s2, Eif3a, Eif3c, Eif3d, Eif3e, Eif3h, Eif3j1, Eif3k, Eif3l, Eif3m, Eif4a1, Eif4a2, Eif4a3,
Eif4b, Eif4e, Eif4e1b, Eif4g1, Eif4g2, Eif5, Eif5a, Elac2, Elapor1, Elf2, Elf3, Elf5, Ell, Ell2, Elmo2, Elmod2, Elp1, Elp4, Elp5, Emc1, Emc3, Emc4, Emc6, Emc8, Eme2,
Emg1, Emilin1, Eml2, Eml4, Eml6, Emp2, Emp3, Emsy, Emx2, En2, Enah, Enc1, Endov, Enho, Enkd1, Enkur, Eno2, Eno3, Enpp3, Enpp5, Ensa, Entpd6, Entpd7, Entrep3, Eny2,
Eogt, Eomes, Epb41, Epb41l1, Epb41l4a, Epb41l4b, Epb41l5, Epb42, Epc1, Ephb3, Ephb6, Ephx1, Ephx2, Ephx3, Epm2aip1, Epn1, Epn3, Epo, Eprs1, Eps15, Eps15l1, Erbb3, Erc1, Erc2, Ercc1,
Ercc2, Ercc3, Ercc4, Ercc5, Ercc6l, Ercc6l2, Ercc8, Ereg, Erg, Ergic1, Eri1, Eri3, Erich1, Erich2, Erich6, Ern1, Erp44, Errfi1, Esf1, Espl1, Espn, Esr1, Esyt1, Etaa1, Etfa,
Etfbkmt, Etfdh, Etl4, Ets2, Etv1, Etv3, Etv4, Etv5, Eva1c, Evc2, Evi5, Evi5l, Ewsr1, Exd1, Exo1, Exo5, Exoc2, Exoc3, Exoc5, Exoc6, Exoc7, Exoc8, Exosc1, Exosc10, Exosc2,
Exosc3, Exosc4, Exosc5, Exosc7, Exosc8, Ext1, Ext2, Eya1, Eya3, Eya4, Ezh1, F2rl1, F8a, Fa2h, Faap100, Faap20, Fads1, Fads2, Fads3, Faf2, Fahd1, Fahd2a, Faim, Fam110a, Fam110c,
Fam111a, Fam114a2, Fam120a, Fam135b, Fam149a, Fam149b, Fam161a, Fam162b, Fam168a, Fam171a1, Fam174c, Fam184a, Fam185a, Fam193a, Fam199x, Fam204a, Fam20a, Fam20b, Fam216a, Fam219a, Fam219b, Fam222a, Fam222b, Fam227a, Fam229b,
Fam53a, Fam53b, Fam53c, Fam76a, Fam76b, Fam8a1, Fam90a1b, Fam98c, Fanca, Fancc, Fancd2, Fancg, Fancm, Fasn, Fastkd1, Fastkd2, Fastkd5, Fau, Fbh1, Fblim1, Fbln7, Fbn1, Fbxl13, Fbxl15, Fbxl18,
Fbxl19, Fbxl3, Fbxo10, Fbxo11, Fbxo24, Fbxo25, Fbxo28, Fbxo32, Fbxo33, Fbxo34, Fbxo36, Fbxo38, Fbxo4, Fbxo45, Fbxo46, Fbxo6, Fbxo7, Fbxo9, Fbxw2, Fbxw4, Fbxw5, Fbxw7, Fbxw8, Fbxw9, Fcho2,
Fchsd1, Fchsd2, Fcna, Fcsk, Fdft1, Fdps, Fdx2, Fdxacb1, Fem1a, Ferry3, Fgd3, Fgd4, Fgd5, Fgd6, Fgf20, Fgfr1, Fgfr1op2, Fgl2, Fgr, Fh1, Fhad1, Fhl1, Fhl4, Fhod1, Fibin,
Ficd, Fig4, Fignl1, Fis1, Fitm2, Fiz1, Fkbp1a, Fkbp2, Fkbp4, Fkbp9, Flad1, Fli1, Flna, Flnb, Flot1, Flvcr2, Fmc1, Fmnl1, Fmr1, Fn1, Fnbp1l, Fndc11, Fndc3a, Fndc3b, Fnta,
Fntb, Focad, Fos, Foxa2, Foxa3, Foxb2, Foxc1, Foxd1, Foxd2, Foxf1, Foxj1, Foxj2, Foxj3, Foxl2, Foxm1, Foxn2, Foxn3, Foxo6, Foxp1, Foxq1, Foxred1, Foxred2, Fpgs, Fpgt, Fra10ac1,
Frat2, Frg1, Frg2f1, Frmd4a, Frmd4b, Frs3, Fry, Fryl, Fscn1, Fsd1, Fsd1l, Fsip1, Fstl1, Fto, Ftsj3, Fubp1, Fubp3, Fuca1, Fuca2, Fuom, Fut10, Fuz, Fxr2, Fxyd5, Fyco1,
Fyn, Fyttd1, Fzd1, Fzd2, Fzd3, Fzd4, Fzd7, Fzr1, G0s2, G3bp2, G6pc3, G6pdx, Gaa, Gab2, Gabarap, Gabarapl2, Gabbr1, Gabpa, Gabpb1, Gabpb2, Gabre, Gadd45b, Gak, Gal3st1, Gal3st4,
Gale, Galk2, Galm, Galnt1, Galnt17, Galnt18, Galnt2, Galnt3, Galnt4, Galr3, Galt, Ganc, Gapdh, Gapvd1, Gar1, Garem1, Garem2, Garin1a, Garin1b, Garnl3, Gars1, Gart, Gas1, Gas2, Gas2l1,
Gas2l3, Gas7, Gask1b, Gata2, Gata3, Gata3os, Gata5, Gatad2a, Gatad2b, Gatb, Gatc, Gatd1, Gba1, Gbe1, Gbf1, Gbp2, Gbp4, Gbp5, Gbp7, Gcat, Gcc1, Gclc, Gclm, Gcnt1, Gcnt7,
Gdap2, Gde1, Gdf9, Gdi2, Gdnf, Gdpd2, Gdpgp1, Gemin4, Gemin7, Gen1, Get3, Get4, Gfap, Gfer, Gfm1, Gfm2, Gfod1, Gfod2, Gfpt1, Gfpt2, Gfra1, Gfus, Gga1, Gga2, Gga3,
Ggcx, Ggnbp1, Ggnbp2, Ggps1, Ggt7, Ggta1, Ghitm, Gid8, Gigyf2, Gin1, Ginm1, Gins2, Gins3, Gipc1, Gipc2, Git1, Git2, Gja1, Gjb3, Gk5, Gkap1, Gla, Glb1l, Glcci1, Gle1,
Gli1, Glipr1, Glipr2, Glis3, Glmn, Glmp, Glra1, Glrx, Glrx5, Gls, Gls2, Glt8d1, Glud1, Glul, Gm10271, Gm10644, Gm10645, Gm10699, Gm10715, Gm10717, Gm10719, Gm10720, Gm10722, Gm10762, Gm10840,
Gm10912, Gm10941, Gm10964, Gm11034, Gm11168, Gm11175, Gm11444, Gm12258, Gm14137, Gm16253, Gm17268, Gm17324, Gm17409, Gm17606, Gm19684, Gm20390, Gm20422, Gm20449, Gm20458, Gm20521, Gm20661, Gm20662, Gm20671, Gm21958, Gm21970,
Gm21974, Gm26566, Gm26938, Gm27021, Gm27029, Gm28036, Gm28038, Gm28043, Gm28044, Gm28047, Gm29427, Gm29609, Gm38303, Gm42674, Gm43552, Gm43738, Gm49486, Gm5447, Gm5617, Gm6034, Gm6658, Gm6899, Gm7008, Gm9817, Gm9903,
Gm9958, Gm9978, Gmds, Gmeb1, Gmfb, Gmnn, Gmppa, Gmpr, Gna12, Gna14, Gnai3, Gnas, Gnat2, Gnb1, Gnb2, Gne, Gng7, Gng8, Gnl1, Gnl2, Gnl3, Gnpat, Gnpda1, Gnptab, Golga1,
Golga3, Golgb1, Golim4, Golm2, Golph3, Gorasp1, Gorasp2, Gosr1, Gosr2, Got1, Got2, Gp5, Gpaa1, Gpank1, Gpat4, Gpatch1, Gpatch3, Gpatch8, Gpbp1, Gpcpd1, Gpd2, Gpkow, Gpld1, Gpn1, Gpn2,
Gpn3, Gpr107, Gpr108, Gpr137, Gpr146, Gpr150, Gpr157, Gpr160, Gpr180, Gpr19, Gpr3, Gpr34, Gpr35, Gpr4, Gpr63, Gpr84, Gpr85, Gpr88, Gprasp1, Gprc5c, Gps2, Gpsm1, Gpx1, Gramd1c, Gramd2a,
Grcc10, Greb1l, Grhl2, Grhpr, Grid2ip, Grik4, Grin1, Grin2b, Grin2d, Grin3b, Grk2, Grk4, Grk6, Grm4, Grm8, Grn, Grpel2, Grtp1, Grwd1, Gsap, Gsg1, Gsk3a, Gsk3b, Gsn, Gspt1,
Gss, Gsta4, Gstcd, Gsto1, Gsto2, Gstp1, Gstz1, Gsx2, Gtf2a2, Gtf2b, Gtf2e1, Gtf2e2, Gtf2f1, Gtf2h2, Gtf2h3, Gtf2h5, Gtf2i, Gtf3a, Gtf3c2, Gtf3c3, Gtf3c5, Gtf3c6, Gtpbp1, Gtpbp10, Gtpbp6,
Gtpbp8, Gtse1, Gucd1, Gucy2e, Guf1, Guk1, Gxylt1, Gypa, Gys1, Gzf1, H13, H1f0, H1f1, H1f10, H2-D1, H2-DMb2, H2-Eb1, H2-M3, H2-Q4, H2-T10, H2-T22, H2ac11, H2ac13, H2ac15, H2ac18,
H2ac21, H2ac22, H2ac23, H2ac4, H2ac6, H2ac7, H2ac8, H2ax, H2bc14, H2bc18, H2bc4, H2bc7, H2bc9, H3-3a, H3c1, H3c2, H4c1, H6pd, Hacl1, Hadhb, Hap1, Hars1, Hars2, Hat1, Haus1,
Haus2, Haus3, Haus4, Haus6, Hbegf, Hbp1, Hbq1b, Hbs1l, Hcar1, Hcfc2, Hck, Hcn3, Hcrtr1, Hdac5, Hdac6, Hdac7, Hdgf, Hdhd2, Hdlbp, Heatr1, Heatr6, Hectd3, Hectd4, Helb, Helq,
Helz2, Hemk1, Hemk2, Hepacam2, Herc1, Herc3, Hes1, Hexa, Hexim1, Hexim2, Hgh1, Hgsnat, Hhex, Hif1an, Higd1a, Higd2a, Hinfp, Hint1, Hip1, Hip1r, Hipk1, Hira, Hist1h2ap, Hivep1, Hivep2,
Hivep3, Hk1, Hk2, Hk3, Hlf, Hmbox1, Hmbs, Hmcn2, Hmg20a, Hmg20b, Hmga1, Hmgb1, Hmgcr, Hmgcs1, Hmgn3, Hmmr, Hmox1, Hnrnpa2b1, Hnrnpab, Hnrnpd, Hnrnph1, Hnrnph2, Hnrnph3, Hnrnpk, Hnrnpl,
Hnrnpm, Hnrnpr, Hnrnpu, Homer1, Hoxa1, Hoxa10, Hoxa2, Hoxa6, Hoxa9, Hoxb13, Hoxb3, Hoxb6, Hoxb7, Hoxb8, Hoxb9, Hoxc10, Hoxc13, Hoxc5, Hoxc6, Hoxc8, Hoxc9, Hoxd10, Hoxd9, Hpca, Hpcal1,
Hps1, Hps4, Hras, Hrh1, Hrk, Hrob, Hs2st1, Hsbp1, Hsd17b11, Hsd17b12, Hsd17b14, Hsd17b4, Hsdl2, Hsf2bp, Hsp90ab1, Hspa13, Hspa14, Hspa1b, Hspa4, Hspa5, Hspa8, Hspb2, Hspb7, Hspd1, Hspe1,
Hsph1, Htr6, Htra1, Htra2, Htra3, Hus1, Huwe1, Hyal1, Hyal2, Hycc1, Hykk, Hyls1, Hyou1, Hypk, Iah1, Ibtk, Ica1l, Ice1, Ice2, Id1, Idh1, Idh2, Idh3a, Idh3g, Idi1,
Ids, Ier2, Ier3ip1, Ier5, Iffo1, Ifitm5, Ifitm6, Ifnb1, Ifrd1, Ifrd2, Ift122, Ift140, Ift172, Ift20, Ift22, Ift27, Ift46, Ift54, Ift74, Ift81, Ift88, Igbp1, Igf2bp1, Ighv6-4, Igkv16-104,
Igkv4-86, Igsf8, Igsf9, Ikbip, Ikbkb, Ikbkg, Ikzf4, Ikzf5, Il10rb, Il12a, Il17rd, Il1rap, Il1rl1, Il1rn, Il33, Il34, Il4i1, Il6, Il7, Ilf2, Ilk, Ilkap, Immp1l, Impdh1, Inafm1,
Inafm2, Incenp, Ing2, Ing3, Ing4, Inhca, Inip, Ino80, Ino80b, Inpp1, Inpp5a, Inpp5d, Inpp5f, Inppl1, Insc, Insig1, Insr, Insyn1, Ints1, Ints10, Ints12, Ints13, Ints3, Ints5, Ints6l,
Ints7, Ints8, Ints9, Ipo13, Ipo4, Ipo9, Ippk, Iqce, Iqcg, Iqch, Iqck, Iqgap1, Iqgap2, Iqgap3, Iqsec2, Irak2, Irak3, Ireb2, Irf2bp1, Irf2bp2, Irf2bpl, Irf3, Irgm2, Isca2, Iscu,
Isg20l2, Ism1, Ist1, Isy1, Isyna1, Itch, Itfg1, Itfg2, Itga2b, Itga6, Itgal, Itgav, Itgb1bp1, Itgb1bp2, Itgb3, Itgb3bp, Itih1, Itih2, Itm2c, Itpa, Itpk1, Itpka, Itpkc, Itpr1, Itpr3,
Itprip, Itsn1, Ivd, Ivns1abp, Iws1, Izumo1, Izumo1r, Jag1, Jagn1, Jak1, Jak2, Jam3, Jarid2, Jazf1, Jmjd1c, Jmjd6, Josd1, Jpt2, Jrk, Jtb, Junb, Kalrn, Kansl3, Kat14, Kat2a,
Kat5, Kat6b, Kat7, Katnb1, Katnbl1, Kbtbd4, Kbtbd6, Kbtbd7, Kcnab1, Kcnab2, Kcne4, Kcng1, Kcnh1, Kcnh2, Kcnh3, Kcnj10, Kcnj16, Kcnj3, Kcnk2, Kcnn3, Kctd10, Kctd11, Kctd17, Kctd18, Kctd19,
Kctd2, Kctd5, Kctd7, Kdg4, Kdm1a, Kdm1b, Kdm2b, Kdm3a, Kdm3b, Kdm4a, Kdm4b, Kdm4d, Kdm5a, Kdm5b, Kdm5c, Kdm6b, Kdm8, Kdsr, Keap1, Khdc4, Khdrbs1, Khsrp, Kiaa0895, Kif14, Kif15,
Kif18a, Kif19a, Kif1b, Kif22, Kif24, Kif26a, Kif2c, Kif3a, Kif4, Kif5b, Kif6, Kifbp, Kifc1, Kifc5b, Kirrel1, Kirrel2, Kirrel3, Kiz, Klf10, Klf11, Klf13, Klf3, Klhdc10, Klhdc3, Klhdc4,
Klhdc8b, Klhdc9, Klhl1, Klhl10, Klhl13, Klhl15, Klhl17, Klhl18, Klhl2, Klhl20, Klhl21, Klhl22, Klhl28, Klhl32, Klhl35, Klrb1c, Kmt2a, Kmt2d, Kmt2e, Kmt5a, Kmt5b, Knl1, Knop1, Knstrn, Kntc1,
Kpna1, Kpna2, Kpna4, Kpnb1, Kptn, Krabd3, Kras, Krit1, Krr1, Krt27, Krt35, Krt8, Krt80, Krt83, Krtap9-21, Krtcap2, Ksr1, Kti12, Kxd1, L3mbtl2, L3mbtl3, Lacc1, Lactb2, Lama5, Lamb2,
Lamtor1, Lamtor2, Lamtor4, Laptm4b, Large1, Large2, Larp1b, Larp4, Lars2, Lasp1, Lats2, Layn, Lbh, Lbr, Lck, Lcn5, Lcorl, Lctl, Ldhb, Lect2, Leg1, Lemd2, Leprotl1, Letm1, Letm2,
Letmd1, Lgals2, Lgals8, Lgr6, Lhfpl6, Lhfpl7, Lhpp, Lhx1, Lhx2, Lhx3, Lias, Liat1, Lig3, Limd2, Lime1, Limk1, Limk2, Lims1, Lin54, Lipg, Lipi, Lipt1, Lix1l, Llgl1, Llgl2,
Llph, Lman1, Lmbr1, Lmbr1l, Lmbrd1, Lmbrd2, Lmcd1, Lmf1, Lmf2, Lmln, Lmna, Lmnb1, Lmnb2, Lmntd1, Lmo1, Lmo2, Lmo4, Lmtk3, Lnpk, Lonp1, Lonrf3, Loxl1, Loxl3, Loxl4, Lpar6,
Lpcat3, Lpcat4, Lpgat1, Lpin1, Lpin2, Lpl, Lrch3, Lrch4, Lrguk, Lrif1, Lrig1, Lrig2, Lrp11, Lrp4, Lrpprc, Lrrc14, Lrrc24, Lrrc27, Lrrc36, Lrrc41, Lrrc46, Lrrc47, Lrrc56, Lrrc57, Lrrc58,
Lrrc59, Lrrc61, Lrrc7, Lrrc73, Lrrc75a, Lrrc8a, Lrrc8c, Lrrc8d, Lrrfip2, Lrriq1, Lrriq3, Lrrk1, Lrrk2, Lrrn4cl, Lrwd1, Lsg1, Lsm1, Lsm10, Lsm11, Lsm14a, Lsm14b, Lsm2, Lsm5, Lsm6, Lsm7,
Lss, Lta4h, Ltb4r2, Ltbp1, Ltbp2, Ltbp4, Ltbr, Ltf, Ltn1, Luc7l2, Luc7l3, Ly6a, Ly6e, Ly6g, Ly6g5b, Ly6g6e, Ly6l, Lypd6, Lyrm9, Lyst, Lzic, Lztr1, Lzts2, M1ap, Mab21l2,
Macf1, Maco1, Macrod1, Macroh2a1, Mad1l1, Mad2l1, Maea, Maf, Maf1, Mafa, Maff, Mageb3, Magi1, Magi2, Magi3, Magohb, Maip1, Mak16, Mall, Malsu1, Malt1, Maml1, Maml2, Maml3, Man1a,
Man1c1, Man2a1, Man2b1, Man2b2, Man2c1, Manba, Manea, Manf, Maoa, Map10, Map1a, Map1b, Map1s, Map2k1, Map2k2, Map2k3, Map2k4, Map2k6, Map2k7, Map3k1, Map3k12, Map3k3, Map3k5, Map3k6, Map3k7,
Map4, Map4k1, Map4k4, Map6, Mapk1, Mapk10, Mapk14, Mapk3, Mapk6, Mapk7, Mapk8ip3, Mapkapk2, Mapkbp1, Mapre1, Mapre2, Marchf5, Marchf8, Marf1, Mars1, Maskbp3, Mast2, Mast4, Mastl, Mat2b, Matn3,
Matn4, Mau2, Mavs, Mbd3, Mbd4, Mbd5, Mbd6, Mbip, Mblac1, Mblac2, Mbtd1, Mbtps2, Mc1r, Mc4r, Mcam, Mcat, Mccc1, Mccc2, Mcf2l, Mcfd2, Mcl1, Mcm10, Mcm3, Mcm4, Mcm7,
Mcmbp, Mcoln1, Mcoln3, Mcrip1, Mcrs1, Mctp1, Mcts1, Mcts2, Mcu, Mdh1, Mdm4, Mdp1, Me2, Me3, Mea1, Meaf6, Mecr, Med1, Med10, Med12, Med13, Med16, Med21, Med22, Med28,
Med30, Med31, Med4, Med7, Mef2d, Megf8, Meikin, Meis1, Meis2, Men1, Mepce, Mertk, Mest, Met, Metap1, Metap2, Mettl1, Mettl13, Mettl14, Mettl15, Mettl16, Mettl18, Mettl2, Mettl21a, Mettl23,
Mettl25, Mettl25b, Mettl26, Mettl27, Mettl3, Mettl4, Mettl9, Mex3a, Mex3b, Mex3d, Mfap1a, Mfap1b, Mfap2, Mfap5, Mfn1, Mfng, Mfsd1, Mfsd11, Mfsd2a, Mfsd6l, Mgat3, Mgat4b, Mgat4c, Mgrn1, Mgst2,
Mia2, Mia3, Mical1, Micall1, Micall2, Micos10, Micu1, Mid1, Mid1ip1, Midn, Mien1, Miga2, Miip, Mims1, Mindy1, Mindy2, Mindy4, Mink1, Minpp1, Mios, Miox, Mipep, Misp3, Mitd1, Mkln1,
Mknk1, Mkrn2, Mkrn2os, Mkrn3, Mlec, Mlf2, Mlh1, Mlip, Mllt1, Mllt10, Mllt11, Mllt3, Mlx, Mlxip, Mlycd, Mmab, Mmachc, Mmadhc, Mmgt2, Mmp10, Mmp11, Mmp16, Mmp9, Mms19, Mms22l,
Mmut, Mnd1, Mnt, Mob3a, Mob3b, Mob4, Mocs1, Mog, Mogat1, Mogs, Mon1b, Mon2, Morc2a, Morc3, Morf4l2, Morn1, Mov10, Mpc1, Mpdu1, Mpg, Mphosph8, Mpi, Mpnd, Mpp3, Mppe1
